# ZNF398 human tf ARCHS4 coexpression

Organism: Homo sapiens
Source: Enrichr library ARCHS4 TFs Coexp
Set type: genes whose expression correlates most with the named gene across public RNA-seq samples
Resource: http://amp.pharm.mssm.edu/archs4

Genes (299):
MTOR, PDCD11, DNMT3B, FOXH1, ZBTB39, AASS, RBM12, AIF1L, ZIC5, CNIH2, SUPT16H, MSH2, LRRK1, PSIP1, IGF2BP1, PPP1R8, SCGB2A2, CREBBP, ZNF217, CLDN6, APELA, HHLA1, RPS15AP38, JPT2, AEN,
UCHL1, STRBP, CEBPZ, SCGB2A1, POLA2, DIDO1, PNN, NASP, USP9X, SMARCC1, DESI2, AP3D1, PHC1P1, NACC1, SMARCD1, POU2F1, TBC1D16, PIP5K1A, CYP2S1, WDR86, GCN1, ZNF589, XPO5, CD24, ANKRD17,
PFAS, RFWD3, GMPS, KNOP1, HEATR1, RP11-203L2.3, MAML1, AC073415.2, PEA15, CDK12, TEX10, RBM17P2, ZNF687, CNTNAP3, LOC102724560, CECR2, LIN28A, PHGDH, SALL4, ZNF281, TTC41P, TAF4B, HDAC1P2, URB2, MAP3K9,
NR2F6, ARPP21, ZNF484, PRMT1, POLR3G, ANAPC1, ZNF770, PHC1, RTF1, ICMT, MLLT1, KDM1A, FAM169A, TRIM28, SLC7A3, GNAL, NANOG, FSD1, NFE2L3, PRKCI, LARS2, UNC79, SSRP1, POU5F1, RCC2,
VASH2, UNG, TTLL4, ZNF219, IREB2, SERBP1, PRKDC, NSD1, BCOR, DHX9, TFAP2B, ARID3B, RRAS2, NUFIP2, CBX2, MTHFD1L, PPM1N, MRS2, AMER1, ZFP42, TBC1D27P, TNPO3, C13orf42, ANOS1, PTBP1,
TET1, UBE2O, SNAPC3, FZD7, SART3, TICRR, RP11-409C19.2, ABHD12B, RIF1, EPHA1, CTCF, POP7, LARGE2, HNRNPU, NLN, PRRC2C, G3BP1, HUWE1, SYNCRIP, USP44, GATAD2A, ATXN7L1, EEF2, CTBP2, USO1,
LMNB2, KLHDC7A, TEAD2, ANKS6, SEMA6A, CCDC177, CBS, KCNG3, HNRNPL, LRRN1, JADE1, UBR5, DHX33, IPO7, THAP12P2, DAZAP1, CRIPTO, FLRT3, JARID2, FRAT2, CDYL, PPP2R2A, TCOF1, RCOR2, KPNB1,
RP11-520B13.8, GTF3C1, ROR1, RBPMS2, AKIRIN1, RAC3, ESRP1, TMUB1, XRCC5, HTR7, GABRB3, PRR14L, SALL2, RRS1, TERF1, DPPA4, PRDM14, SEPHS1, CNMD, BRD2, AC005086.2, KHDRBS1, HCFC1, UBFD1, HIP1,
TSR1, ERCC6L, TRIM71, CHD8, MTA3, C6orf52, EIF3B, CNOT1, INHBE, MSH6, TDRP, PODXL, LARP1, NLGN4X, ICE1, LAPTM4B, RPL17P37, ANKRD18CP, QSER1, ZBTB12, HNRNPAB, THSD7A, HES3, TENT5B, ILF3,
ZNF629, GPR176, DDI2, KIAA1958, CHD4, YTHDF1, KDM4A, CARMIL3, CALB2, UGP2, IPO5, PARP1, ZSCAN10, SBK1, EP300, TXLNG, SFRP2, SINHCAF, GPC4, IGF2BP3, NUP153, TUNAR, HNRNPD, ATCAY, CDC6,
KLHL22, SETD5, DPYSL3, PAICS, ADNP2, N4BP3, KIF26A, LMNB1, RBM17P3, G3BP2, SMARCA4, HSPD1, VRTN, TCF20, CSRP2, YBX1, CTB-50L17.10, SUDS3, HASPIN, L1TD1, STK35, NOLC1, BNIP3P13, SLC16A1, NUP205,
BPTF, CDT1, CACNG8, REST, DROSHA, MDN1, RRP1B, PIK3R2, MUCL1, ESPNL, EIF3A, PPP1CC, FOXD3, LINGO1, RPL12P28, NUCKS1, KRT8P43, SFPQ, BAZ1B, MRPL37P1, SRSF1, CHAF1A, RP11-844P9.2, CDC25A
